Organism: Canis lupus familiaris
Source: Gene Ontology annotations
Aspect: biological process
Evidence codes: IEA electronic annotation

Genes annotated directly (1):
- BMPR1A (bone morphogenetic protein receptor type 1A): involved in, IEA

Further genes annotated to more specific terms (9):
- MESP1 (mesoderm posterior bHLH transcription factor 1)
- GATA6 (GATA binding protein 6)
- SHOX2 (SHOX homeobox 2)
- MAML1 (mastermind like transcriptional coactivator 1)
- IRX3 (iroquois homeobox 3)
- ISL1 (ISL LIM homeobox 1)
- DSG2 (desmoglein 2)
- TBX5 (T-box transcription factor 5)
- NOTCH1 (notch receptor 1)

GO term: cardiac conduction system development
The process whose specific outcome is the progression of the cardiac conduction system over time, from its formation to the mature structure. The cardiac conduction system consists of specialized cardiomyocytes that regulate the frequency of heart beat.
Identifier: GO:0003161
Synonyms: cardiac impulse conducting system development; heart conduction system development
Parent terms: is a cardiac muscle tissue development
Child terms with annotated genes: atrioventricular node development (4); sinoatrial node development (5); His-Purkinje system development (3)
